protein serine/threonine kinase inhibitor activity
Saccharomyces cerevisiae S288C, Gene Ontology annotations

Binds to and stops, prevents or reduces the activity of a protein serine/threonine kinase.

Identifier: GO:0030291
Parent terms: is a protein kinase inhibitor activity
Child terms with annotated genes: cyclin-dependent protein serine/threonine kinase inhibitor activity (6); cAMP-dependent protein kinase inhibitor activity (3)
Aspect: molecular function
Evidence codes: IDA direct assay; IEA electronic annotation; IMP mutant phenotype

Genes annotated directly (3):
- CKB1 (casein kinase 2 regulatory subunit CKB1): enables, IDA PMID:18265947; IEA
- CKB2 (casein kinase 2 regulatory subunit CKB2): enables, IDA PMID:18265947; IEA
- MMS21 (SUMO ligase MMS21): enables, IMP (has input SNF1) PMID:24108357

Further genes annotated to more specific terms (9):
BCY1 CDC6 CIP1 FAR1 GPB1 GPB2 PHO81 SIC1 SPL2
